Organism: Aspergillus nidulans FGSC A4
Source: Gene Ontology annotations
Aspect: molecular function
Evidence codes: IBA biological aspect of ancestor; IEA electronic annotation

Genes annotated directly (2):
- hut1: enables, IBA; IEA
- ANIA_10676: enables, IBA

GO term: UDP-galactose transmembrane transporter activity
Enables the transfer of a UDP-galactose from one side of a membrane to the other. UDP-galactose is a substance composed of galactose in glycosidic linkage with uridine diphosphate.
Identifier: GO:0005459
Parent terms: is a pyrimidine nucleotide-sugar transmembrane transporter activity
